Organism: Homo sapiens
Source: ChEA3 tissue library, lymphatic
Content: genes co-expressed with the factor in samples of this tissue

Co-expressed genes (300):
PRELID2 P2RX4 ZSCAN20 MRPS22 HYLS1 ZNF530 ALKBH3 HYAL3 SUPT20H BIVM-ERCC5 HCFC2 SLC4A1AP PSEN2 NHEJ1 PSME3 TOR1AIP1 SMYD3 RTF2 SELENOS SMG8 EXOC2 TTLL5 ZNF622 PSME1 USP39
TIMM10B NAE1 BECN1 HDAC8 PTDSS1 CDKN3 ARFIP1 INTS9 MRPS10 ETFDH EIF2B3 DNAJA2 NRBP1 OPTN UMPS DYM RAD51 MUL1 DOLPP1 ATP5MF-PTCD1 TRAIP FAM114A2 DERL1 CAP1 UBE2F
ZNF45 GLRX3 AP3B1 ZNF346 WASHC3 RBM41 SPA17 THYN1 BST2 LXN MAT2B BCCIP NSMCE2 TRAF3IP2 NUP88 NSL1 RP11-468E2.4 RFC1 SPIN2A ZFP37 SLC44A3 PEX3 SNX4 RP11-762I7.5 AQP11
TOE1 PRIMPOL C1orf50 PYROXD2 GALNT4 PDIA6 VPS45 VCP MRPL39 ZNF143 DDOST MISO1 SGMS1 SCFD2 TYROBP ABHD4 CIP2A CKAP2 TRIM21 P4HA1 TRMT61B DCTN2 THOC5 TMBIM6 INTS14
DALRD3 PRMT2 ECD ZNF223 ACOXL FIP1L1 FUBP1 KEAP1 TBC1D7 FBXO8 CCNC RAD51C EIPR1 ZFP1 CTNNAL1 ZNF34 RP1-130H16.18 ARPC2 ZNF234 VPS33A MON1A CENPS-CORT CPAP TRNAU1AP GET3
ZNF222 RTCA VBP1 ZNF823 RNF25 SLC25A3 PDRG1 QNG1 RAP1GDS1 SAAL1 RP11-578F21.6 NUDT6 UQCRC1 THRAP3 SEC23A MRPS11 CHURC1-FNTB ELOVL1 TMEM234 MPHOSPH6 NCBP1 CIDECP1 RNF8 EIF5A2 ARPC4-TTLL3
PSMD14 IRAK2 RIOK2 CSTPP1 UEVLD POGLUT2 RHOA ARL6 TMEM59 PSMC3IP FBXO38 GTF2H3 TOGARAM1 DHX40 PGM2 PCTP STARD3NL BOLA3 GOSR2 POTEKP RP11-730G20.2 CUTC VDAC3 PMF1-BGLAP INMT-MINDY4
AC096949.1 LIN9 PSMB2 LONRF3 LRRC23 SNX14 RP11-449H3.3 ALG8 CYP1A1 CDC27 PFN4 ANKRD27 NEK11 POMK FABP4 UBR2 TMEM135 ARL6IP1 ZNF654 SEC23B PMS1 OIP5 AFG2A RP11-146E13.5 LSM12P1
RFT1 RP5-874C20.8 TRAPPC11 TMEM39B GSTP1 STOML2 TPGS2 RP11-497J7.2 MIER1 CDC45 CTD-2369P2.10 SRPK1 GAB3 HDX SASS6 ASCC3 CBLL1 GATB TH METTL15P1 RP11-12M9.4 SLC25A12 ACTG1P11 ACTG1P2 S100A6
PAPSS1 NCR2 UROD ELOVL6 INTS10 MARS1 POLD3 GOT2P2 RPSAP6 PPIB AC254944.1 TFPT CTD-2313D3.1 STAMBP SPMIP6 ING4 PABPN1L MTM1 GNPDA2 AMPD1 PRKAR1A TSLIG2 DEFB124 C5orf34 RASGEF1C
COX7A2 THAP10 LGALS12 ANO7 FGF16 KLHL18 EPO UNG DRC10 EXT2 POC1B ZNF833P PCYT1B YWHAZP6 RALBP1 FTH1P24 PSMD6 TYW1 MYL2 UBA52P6 GTF2E1 PBDC1 ACAT2 TAF1B IGHV5-51
RP11-296A16.1 GTF2H1 NOP10 RP11-500M8.7 POLR1B PSMB7 PGC LYPLA1 RNF6 ACTR3 HAUS8 DPP4 FRMPD4 PUM3 SMIM12 LA16C-60H5.7 TANK ZNF576 UQCR10 ACLY MSANTD3-TMEFF1 SLC10A7 VPS26A KCNK2 TMCO6

Transcription factor: ZNF35 (zinc finger protein 35)
